FAM76B (Homo sapiens): relations recorded in MSigDB transcription factor motif sets

FAM76B has its expression controlled by AR; E4F1; IL10; LEF1; MAZ; MEIS1; MYC; PGR; SMAD1; SP1; TGIF1.